Organism: Rattus norvegicus
Source: Gene Ontology annotations
Aspect: biological process
Evidence codes: IEP expression pattern

Genes annotated directly (1):
- Taf9b (TATA-box binding protein associated factor 9b): involved in, IEP PMID:18539377

GO term: response to thiabendazole
Any process that results in a change in state or activity of a cell or an organism (in terms of movement, secretion, enzyme production, gene expression, etc.) as a result of a thiabendazole stimulus.
Identifier: GO:0072712
Synonyms: response to TBZ
Parent terms: is a response to nitrogen compound
